# plasma, small intestine

Organism: Homo sapiens
Source: Human Reference Atlas ASCT+B tables
Organ: small intestine

Gene markers (1):
IGLL5

Protein markers (1):
SDC1

Located in: Lamina propria/Gut associated lymphoid tissue (GALT)
